Organism: Macaca mulatta
Source: Gene Ontology annotations
Aspect: molecular function
Evidence codes: IEA electronic annotation

Genes annotated directly (1):
- BLTP3B (bridge-like lipid transfer protein family member 3B): enables, IEA

GO term: GARP complex binding
Binding to a GARP complex.
Identifier: GO:0062069
Parent terms: is a protein-containing complex binding
